Gene set: NCIH889
Species: Homo sapiens
Database: Harmonizome dataset CCLE Cell Line Gene Expression Profiles
Description: Human small cell lung cancer cell line, established from a 69 years old caucasian female, derived from the lymph node, stage E carcinoma. (BRENDA Tissue and Enzyme Source Ontology, BTO_0005667)
Set type: cell line
Association: gene-cell line associations by differential expression of gene across cell lines
Measurement: gene expression by microarray

High expression (689):
MUC15, RMST, GCK, LOC100129935, MMP26, RRAGC, AKIRIN1, BMP8B, CNGA4, CDH7, NOL4, MTMR7, NDUFS5, FAM110B, AWAT1, KDM1B, ESPL1, CSTF3, GNPDA2, SGCB, LSM7, ACYP1, LSM14B, CIPC, FMC1,
FGF9, HDHD5-AS1, PPIE, SGTA, TPGS1, TTC3, RUNDC3B, MS4A15, ELAVL1, DUSP26, RNF17, PGAM2, KCNH5, ZACN, FAM217A, MORN5, TRIM9, PPDPFL, SLC25A34, ANKH, TSPEAR, PPAT, ERO1B, SYCE1L, CDK5R1,
FZD9, SLC7A4, MEGF11, UNG, CCDC178, MS4A8, NPPA, KLHL41, SRL, TAFA1, FRMD7, LOC100507353, RHBDL1, SCGB2B2, WDR19, JAM3, DGKB, HDHD2, LOC100652972, EXD2, HINT2, RAB3IP, PPBPP2, CFAP91, GAD2,
HSPBP1, LOC100287015, SLC25A29, ERICH5, LSM4, POLR2B, MZF1, SGSM1, CROCCP3, LPL, ELAVL2, CBFA2T2, TMEM132D, DCAF16, CNTNAP2, TRIT1, NFIA, CNOT7, PAICS, UQCR10, ZNF428, MATCAP1, RHBDD2, STXBP5L, TMEM14A,
SLC30A9, LOC100507194, PYGM, KCNK16, PTRHD1, EMC10, CLVS2, CDK8, NRSN1, SPECC1L, PKIB, SLIT2-IT1, AASDH, FRMPD1, DNAL1, SHANK3, KIT, C19orf73, AKR1A1, FUZ, TPGS2, MYO3A, GNAZ, DLX1, NCBP1,
SPEN-AS1, LOC730098, KLC1, CRYZL1, DANCR, UNC13B, POU4F3, ADCYAP1, TRMT9B, IFT57, SEZ6L, COQ10A, SERGEF, EML5, ENTPD3, C22orf39, DMAC1, TDH, ST8SIA5, SERTM1, CASD1, NPM2, CAMK2B, CACNA1A, PLEKHJ1,
TEX101, CTXN1, GNG4, CCDC152, ZNF397, SYT4, ADA2, LHX2, ZNF24, CDKN2B-AS1, ZNF775, GSTA4, HAUS1, RBFOX1, TMEM108, DTNA, ABLIM2, GRIK1, OR51E2, ILDR2, C6orf118, EXTL3, TIGD3, RPL28, GRM2,
CACNA2D1, STMN3, CCDC28B, CYYR1, CALY, PIAS2, PXMP2, LOC100505938, NEB, STMP1, RPRD1A, ZBED11, CHGA, HOXB5, GRP, SLC18A1, ZNF271P, KCNB2, DDC, SCGN, SNTG1, NTHL1, GSTZ1, DLX5, STH,
NOA1, FANCL, NOS1AP, ZNF549, SLC35D3, MXD4, SYN2, KLHL14, MAPRE2, GDAP1, LOC339352, COTL1, MARCHF6, GRIP1, PI4KA, RTN1, FIP1L1, GABRB3, ACTN3, AMPH, ACAA2, SEC11C, C12orf76, CELF4, KCNA1,
LOC730101, SH3GL2, TTC36, SNRPF, UBR7, FRMD3, ZBTB8B, TAGLN3, FBXO21, HERC2, TTC28-AS1, FAM3B, DGKE, RNF182, RALYL, DHPS, PIN4, BEST3, HOXB2, CRIP3, TP53BP1, PNMA1, SRRM4, PSIP1, FAM222A,
OTULINL, CCKBR, CEP41, MBD3, EXO5, MBD1, ZNF71, ZDHHC21, MAPK8IP1, MAPT, FBXL15, USP27X, DENR, VMO1, PAK5, INPPL1, SEPTIN3, TMEM61, DLX6, TLE5, TBXT, RNF183, LHFPL3, KCNJ6, SCG5,
RTBDN, SUPT16H, PRM1, MTERF2, BTBD17, ZNF706, DLX2, CNKSR3, KCNMB2, ZFP69, DYNLT2B, PODXL2, MEOX2, ZNF503-AS2, GALR2, GCH1, PROX1, MYH8, RXYLT1, PEX5L, TXNL1, CECR2, PPP2CB, NAP1L5, ABCC8,
UBE2D4, CCDC24, DNALI1, MPDZ, ZNF215, ATXN7L3B, ACVR1C, ASCL1, LOH12CR2, DBH-AS1, ZNF540, PYDC1, STK33, WDR24, PPP1R17, GSTA1, RAB3A, NKX2-1, C1orf226, FITM1, SNAPC3, GABPB1-IT1, PAXBP1-AS1, IQCN, MNS1,
ST18, KRT71, ZNF780B, ZMYM2, MYL6B, MTARC1, PPP5C, PRSS53, GABRA3, SCAMP1, PACRGL, ZNF324, SGPP2, CCP110, LANCL2, RHOJ, NR2C2AP, RAC3, MAST1, VWDE, MRTFB, KMT2C, KCNJ11, PEG10, SNX16,
ERC2-IT1, CABP7, NLRP4, RNF138, CLDN5, FAM167A-AS1, KLHL22, NAXE, KCTD13, RFC2, LCN10, LOC100129917, KSR2, SMC1A, ZNF483, EFR3B, ADCY1, PXYLP1, KCNH7, ANO5, GNAO1, HCRT, CADM2, DLL3, LOC554206,
ZFP30, GTF2A1, BAG1, NAAA, ZNF302, LOC145837, METTL26, ENHO, TTC16, HSBP1, MIAT, PON1, UBE2K, BHLHE22, PAFAH1B3, ZNF784, SLC2A11, UBXN2B, SMG9, OR51B2, SNCAIP, P2RY14, FAM89B, ZNF74, HOXB4,
LMO3, MAPK4, THAP7-AS1, CRMP1, CXXC4, LINC01551, CHRNA3, ZFP14, FBXO16, INA, LRRC36, ST8SIA3, FOXG1, RNF186, STC1, C2orf68, ACTL6B, ZNF664, DDX11, SLITRK3, CRACD, BARX1, CCNB3, HEPACAM2, MOAP1,
CHRM5, KCNH3, APBB2, AP3M2, TPPP3, PI15, ZNF610, NKX2-2, CIROZ, GRIN3A, GARIN5A, NDUFB11, IZUMO4, SCFD2, IFT81, DRC12, FAM161A, ISL1, UQCC6, NELL1, POU4F1, DNAJA1, SCN3A, LCN15, RIPPLY3,
CNBD1, KLHDC9, UBE2QL1, MEAK7, NFYB, CLDND2, IL5RA, MEAF6, DYNC1I1, GPR12, SLC6A14, UNC80, MAF, ZSCAN30, TCERG1L, FRAS1, ZNF320, DBH, PCSK2, ZNF480, DEAF1, ABCA3, ZDHHC2, POU4F2, ERI3,
ATP8A2, CYCS, SBK1, C9orf72, TOMM5, BOLA3-DT, TNPO2, MBLAC1, DCLK1, TCF4, SLIRP-OT1, KCNF1, NARS2, KCNT2, KCNA4, TERF2IP, LGR5, ACAD10, SSX1, CRACDL, CBLN2, CCDC171, ADGRL1, ZNF793, SETBP1,
ANO4, FOXA2, NR2F1, ZBTB7C, CD47, CCDC40, GDI1, PRDX2, VPS29, HECTD4, PER3, RPRM, HRAS, TXNDC16, KIF19, IFT74, MYCL, MDH1B, PWAR5, ZSCAN18, RFX3, GRM8, DGCR2, TBC1D24, RIC8B,
PDAP1, AGT, CDKN2D, HPCAL4, SCPEP1, MIF, MICU3, KLHL24, ZNF566, FAM171B, ADSS1, CFAP43, UBQLNL, THAP7, SEC14L3, ZNF660, LOC100507599, ZNF551, NAPB, ATPSCKMT, ARX, NPTX1, ZC2HC1C, KIF17, PPP1R3E,
LOC100506691, KIF1A, PRUNE2, CAND1, ATP2C1, MARCHF11, TEKT2, SMARCB1, ZNF708, CFAP298, WDR7, RCAN3, EPB41, CLXN, CLUL1, RIC3, POU6F2, MTRFR, CHD7, YBEY, SELENOW, SHISA8, ASXL3, NKX2-1-AS1, PCSK1,
CLTCL1, CAMKK2, DEUP1, TPD52, RBBP8, TRPM8, NRXN1, UQCR11, MTMR9LP, POLR3B, EID2B, CEP68, SEZ6, SH3BGR, HOXB6, FBXO9, NFIB, PRDM15, CTRL, KATNAL2, CRB1, NRCAM, ICA1L, MYT1L, PRR15L,
SAP18, RTL8A, RPS6KL1, NCAM2, SCN2A, RAB3B, REC8, MLXIP, TUSC1, AMN1, ELAVL4, MPHOSPH9, FZD3, NHLH2, KIF5C, MAGI2, SRP72, SYT1, NOPCHAP1, KCND2, ATP6V1B2, LINC00261, PRADC1, NLRP11, ZNF180,
RNASEH2A, SDR39U1, CNTNAP5, ATCAY, CD320, PRMT1, LIN28A, ADCY5, ADAM22, NT5DC3, ELOB, CDKN2C, HOXA7, SLC1A2, CACNA1E, ELAVL3, PLAA, TBC1D30, MCM3AP-AS1, ATP2A3, LRRC7, ZNF665, EBF2, VDAC3, VIPAS39,
SYNE2, MARK1, EPCIP-AS1, SETD6, SMAD4, CDO1, TUBB2B, AMER2, DOCK3, RSPH14, MCHR1, TMOD2, OLFM3, NABP2, ZIC3, PFKFB2, BCL2, TUBA3C, GPR6, PSD3, CIMAP3, ARL9, BSG, TCP11L2, NPDC1,
GET1, SLC39A6, NTRK3, SIX6, AHSA1, EXOC3-AS1, MTCL3, ZNF491, ZDHHC22, CNTN1, PPP2R1A, LOC100506730, OR2K2, CDK4

Low expression (413):
UBE2A, MIDEAS, PBOV1, EDEM2, TBC1D9B, QSOX1, CAPN1, CDCA7L, CIB1, ADH4, ABHD15, PSTPIP1, CLN5, PNCK, DAGLB, CDK5RAP1, AKAP4, TNIP1, KRTAP11-1, ITCH, RNF112, TEAD3, WDR37, WDR27, XYLT2,
OSER1, RAP2B, SULT2A1, TBC1D26, LARP4B, AMMECR1, FSHR, ARL10, DHX58, AMFR, GTPBP4, NAGPA, TRPV5, LOC100505592, ERLEC1, NADSYN1, CASQ1, CMA1, PEX3, AP5B1, DUOX2, FAM53C, TMCO4, CLINT1, KCNQ1DN,
GNG5, PRDX6, NEUROG1, ATL3, GPR174, KCTD11, NOS2, MICALL1, MSANTD1, PDSS2, SFT2D1, PSMA8, MKNK1, WBP1L, LINC01550, STK24, LOC100505564, GHRH, TTC1, PHYKPL, ASB7, KLK5, GSDMD, OTUD1, RNF213,
STIM1, AGFG1, WDR44, AMMECR1L, KCTD18, KIF16B, PBX2, POU3F1, TRIOBP, NHERF1, FEZ2, FAHD2A, ASXL1, STAM2, DDX47, CNOT11, FAM199X, ETF1, CLPX, CD58, ELF1, EML3, STK17B, PCID2, LTB4R2,
GMPPA, LAMP2, PCSK9, SPEG, GBF1, ALPI, RELL2, NRBF2, ZCCHC9, ADH7, KIF1C, CAP1, FBN3, AHNAK, PPARD, PRX, STGC3, SCO1, PLIN3, HPS6, CDADC1, MTMR10, IBTK, GPR107, LASP1,
NPHP3, ACSS1, WHAMM, CUL4A, MRPS9, FYB1, TMEM184C, TICAM1, STX8, GPR146, ZNF710, EFNA4, CCR3, PCBD2, LOC157273, GLA, TP53I13, A4GALT, ARPC2, PSMD14, RIT1, GYPE, ZNF366, ARMH3, MAN2A1,
CCDC70, NEAT1, RGS19, ALPK1, FBXL3, LOC440981, FMO9P, CRX, CPOX, PFKL, EGR3, CHST14, PRKCE, CDC23, S100A10, SMCR8, ZBTB2, DECR1, ERF, ERBIN, DNPEP, COQ10B, LRRFIP2, SYCP2L, DENND2C,
LAMP1, SENP3, CPNE1, SP100, PSME4, DNAJC3, LUZP1, SMR3B, NADK2, RIPOR1, SLC6A4, DIAPH3, RASA3, PFKFB3, LGALS3, SHISA4, SNHG28, CEBPE, TRADD, PITPNM3, DHX16, SEPTIN9, ACBD4, ATG16L1, CXCR6,
SLA2, SLC44A2, HIVEP2, SLC38A9, LOC91450, SLCO1B1, SEC24C, ZNF592, PITPNM1, MTM1, CLIC1, PCNX3, DHX8, POLG, ARHGEF10L, FBLN2, CCDC93, CTXN3, FAH, GAPDH, PDHX, MASTL, NOTUM, MRPL16, SLC9A7,
MMRN2, ZNF385D, ATG9A, SALL3, SPEF1, RIOK2, MITD1, CDHR2, NDST1, SLC4A1AP, EFCAB14, ERO1A, TSPAN16, SLC6A6, PAK2, UIMC1, BORA, ANXA2P1, CAB39, VNN1, GYG1, SLC10A3, BORCS6, PDCD1LG2, PDE3A,
LOC646268, TYRO3, SEC24B, RILPL2, STEEP1, ACTR3, TOGARAM2, BAAT, CEP43, MUC7, SLC22A4, MAIP1, ZDHHC6, VTI1A, PGGT1B, H1-9P, ANXA4, XRCC4, ITPRIP, GALNT10, SHISA6, LCN1, DRAXIN, TBCK, TRAM2,
HDAC7, PRKCD, SFT2D2, COX10, EEIG2, DOCK6, MVP, EBF4, TRIP12, LRRC3B, PROP1, JARID2-AS1, RPS6KB2, IDI2-AS1, LOC100506431, ATP6V1G3, CCDC134, IGFALS, BCAS1, PRORP, SLC67A1, PIEZO1, MAT2B, DGKA, FLII,
CACNG8, GFER, MPP3, AIG1, PRAG1, BARD1, LOC286059, CHI3L2, ICAM3, OLFM4, S100A3, CDK7, LOC255654, NRXN2, TCTN3, NQO2, ZC3H12A, TSLIG2, MFGE8, TOR1AIP2, PIWIL1, RPH3A, MXRA5, ACSBG1, EDEM1,
WDR11, BLOC1S2, FAM91A1, TGDS, ITIH3, INSC, SLC4A3, MPZ, BCAP29, FHOD1, USP32, CEP55, TRPC4AP, SHCBP1L, FNIP1, LDHD, MGAT1, SPPL2C, SREBF1, CYB5R4, LOXHD1, NR5A1, UNC93B1, PRR23E, RBMS2,
SLMAP, KRT73, MESD, TST, CDC16, TTTY5, SSTR5, IGF2BP2-AS1, STK17A, MCM9, SLC61A1, CHRM2, ANXA2P3, NFKB2, AP3B1, HMGXB3, NPC1, IGF2R, UBOX5, GLTPD2, SH3KBP1, CAST, ACSS2, SLC66A3, TSPAN17,
ANGPTL3, SEMA4B, PPIC, TRIM38, ADPRH, ATXN1, DYNLRB2, LYZ, PLCB3, OR7A10, POLD4, NT5DC1, KLF2, SAMD8, CTDSP1, LOC100507033, TGFBR2, NRIP2, SIPA1, ECD, SPSB2, VPS13D, TMC7, NFS1, C6orf120,
EMILIN1, PMM2, TNRC18, IL24, GMIP, SPATA20, CTNNBL1, MS4A12, RHOC, HIF1AN, ATP11C, SREK1, AKAP10
